# Blood_CT2_CD16 monocyte

Organism: Homo sapiens
Source: Harmonizome dataset HuBMAP ASCT+B Annotations
Set type: cell type
Association: gene-cell type associations from curated genetic association studies
Measurement: association by various assays and literature curation

Genes (11):
CD19, CX3CR1, CXCL16, CXCR4, FCGR3A, FCGR3B, HES4, IFITM3, LST1, MS4A7, NCAM1

Link: http://purl.obolibrary.org/obo/CL_0002396
